# regulation of centriole replication

Organism: Macaca mulatta
Source: Gene Ontology annotations
Aspect: biological process
Evidence codes: IBA biological aspect of ancestor; IEA electronic annotation

Any process that modulates the frequency, rate or extent of the formation of a daughter centriole of an existing centriole.

Genes annotated directly (5):
- CEP295 (centrosomal protein 295): involved in, IBA
- SPICE1 (spindle and centriole associated protein 1): involved in, IBA; IEA
- C9H10orf90 (chromosome 9 C10orf90 homolog): involved in, IBA
- ALMS1 (ALMS1 centrosome and basal body associated protein): involved in, IBA
- CEP76 (centrosomal protein 76): involved in, IBA; IEA

Genes annotated directly: involved in, IEA (4):
CPAP NPM1 PLK2 STIL

Further genes annotated to more specific terms (13):
- CCDC15 (coiled-coil domain containing 15)
- POC1B (POC1 centriolar protein B)
- KAT2A (lysine acetyltransferase 2A)
- SAXO6 (stabilizer of axonemal microtubules 6)
- KAT2B (lysine acetyltransferase 2B)
- PPP1R35 (protein phosphatase 1 regulatory subunit 35)
- TRIM37 (tripartite motif containing 37)
- CDK5RAP2 (CDK5 regulatory subunit associated protein 2)
- LOC713490 (RNA-binding protein 4)
- CEP120 (centrosomal protein 120)
- SASS6 (SAS-6 centriolar assembly protein)
- VPS4B (vacuolar protein sorting 4 homolog B)
- NUP62 (nucleoporin 62)

Identifier: GO:0046599
Parent terms: is a regulation of centrosome duplication; is a regulation of organelle assembly
Regulates: regulates centriole replication
Child terms with annotated genes: negative regulation of centriole replication (6); positive regulation of centriole replication (10)
